# ZNF776 (zinc finger protein 776)

Organism: Homo sapiens
Source: ChEA3 tissue library, lymphatic
Content: genes co-expressed with the factor in samples of this tissue

Co-expressed genes (300):
KDM5A, LNPEP, DDX6, PHIP, ZSCAN12, TRNT1, ESCO1, ZNF510, SCAF11, MED23, TASOR, SP4, RNF169, MORC3, ZNF644, ZNF33A, ZNF780A, CENPC, SPG11, N4BP2, MGA, ZNF100, PPIP5K2, ZNF551, CHD6,
ZNF708, ZNF808, VPS13B, UBR1, DOP1A, PDS5B, IREB2, LEMD3, CEP97, FBXO38, ICE2, ZNF678, ATR, DMXL1, NSD1, ZNF782, ZNF207, WDR33, MTMR4, ZNF480, KDM4C, AKAP10, ZNF148, CMTR2, DOCK2,
SETX, STAG1, FBXL4, ZNF234, RESF1, SMARCAD1, AP4E1, DOCK8, ZNF268, SIKE1, FOXN2, SP3, TCEANC2, ZNF737, SRBD1, DCLRE1C, TRANK1, SAMD9, SON, TAS2R31, VCPIP1, ZNF407, ERBIN, DCAF17, MIS18BP1,
CEP85L, VPS13C, TRDMT1, TOGARAM1, ATF7IP, SHPRH, RICTOR, ZNF726, XRN1, CEP350, PHC3, BTAF1, BRWD1, ZNF557, ZSCAN25, RHBDD1, GVINP1, CTD-2245F17.3, ZNF585A, DENND4A, ALG11, ZNF493, ZNF484, INVS, ZNF770,
ZNF780B, DPP8, S100PBP, ZNF236, PDE12, ZNF354C, BCLAF1, FANCM, ZNF28, RBM12, ZNF594, CNTRL, ZNF619, GS1-124K5.2, THUMPD1, ABHD18, ARFGEF1, MED28, ATAD2B, ZNF304, ZNF749, RP11-767N6.2, PRR14L, SLF2, ZNF12,
EXOC8, ATP11B, TRAPPC8, SUV39H2, CPSF2, ZNF660, CARF, R3HCC1L, AQR, ZNF790, ZBTB24, ZNF626, NCOA3, SMG1, GIN1, ANGEL2, SECISBP2L, ALMS1, PSD4, ZBTB26, ZNF740, ZNF141, ZNF132, XPO4, ATM,
CYB5R5, LRRC37A4P, LIG3, KANSL1, ZNF418, TBC1D5, ANKRD44, G2E3, PGBD2, UBA6, LINC02898, ZBTB11, LTN1, TBCK, RAB3IP, NPM1P37, RP11-632K20.7, ALG10B, ZNF507, TUT4, NEK1, GPALPP1, CLHC1, EPM2AIP1, STAG2,
APPL1, BPTF, DDX17, MYCBP2, ATP10B, NCOA2, PDS5A, ATP9B, ZKSCAN8, C4orf36, ANAPC1, UBXN7, CNOT7, ATF2, ZNF646, METTL25, G3BP1, RIMBP3C, BIRC6, AC159540.14, ZNF441, DOCK10, CTB-133G6.1, ZNF66, SMAD2,
ATRX, CSNK1G3, ZNF43, GDAP2, SMG1P3, MCPH1, AKAP9, PARP4, ZNF836, MATR3, SYNRG, ZSCAN30, ZNF616, ZNF786, C5orf63, ZNF527, PCNX4, ARID4B, AC092881.1, POLH, GNL3L, UBE3A, BLTP1, ZNF528, ZNF714,
MRE11, HEATR5B, ORC2, NCOR1, VTI1A, RP11-1264N5.1, ZNF460, DZIP3, MBNL1, DDHD1, TRAPPC11, AGO3, ZNF606, KLHL28, SETDB2, MBTD1, ZNF253, PRORP, AFF3, LIN54, CLASP2, KIAA1143, ZFP62, AP5M1, ZBTB44,
AASDH, JMJD1C, SF3B1, ZNF671, RP4-682C21.2, TDP1, RP11-1415C14.3, KLHL9, RAD54L2, RP11-444E17.6, ZNF260, ZNF107, ZNF417, RBM45, RANBP6, NHLRC3, FRYL, TMEM170A, SLC38A1, TTC14, MPHOSPH9, KRR1, PRDM10, RBM14-RBM4, SCAI,
ZNF518B, VIRMA, ZNF33B, HTN3, ZNF281, TRIP11, OTULIN, ZNF800, RALGAPA1, RNF34, LRRC37A2, ZNF252P, PBRM1, ZBED6, XIAP, ZIK1, FNDC9, ZNF248, CEP44, RIF1, WDPCP, NUFIP2, AC141586.5, SLC68A2P, ZNF623
